Transcription factor: LIN54 (lin-54 DREAM MuvB core complex component)
Species: Homo sapiens
Database: ChEA3 tissue library, cervix
Content: genes co-expressed with the factor in samples of this tissue

Co-expressed genes (300):
LPGAT1, RO60, RAVER2, MPP7, ITGB3BP, ZZZ3, CFHR4, USP1, DCAF4L2, MASTL, LIN9, PRELID3B, RP13-492C18.2, SOCS6, RP11-116O11.2, RP4-714D9.4, WAC, IGHVII-43-1D, EFCAB7, USP25, RP3-405J10.5, FRG1GP, CCSAP, CFHR3, EIF2S3,
PKN2, LRRC58, USP33, IGHVIII-44, ASAH2, ZNF644, MIB1, PDS5A, MRPL42, SNRPGP4, YOD1, CACUL1, VPS54, GYPA, RP4-675G8.3, NFIA, LRRC40, RP11-477E3.2, EEF1A1P16, FAM199X, CD24, PEX13, SSX2IP, MTF2, ASAH2B,
YES1, STK26, DEPDC1, RPL39P26, RP11-206L10.17, CTC-327F10.1, RP13-492C18.1, HAUS6, ZNF146, HLTF, RP11-712B9.6, PPP4R3B, RAD51AP1, RHOT1, LTN1, KLHL11, ZNF148, BBX, GAGE12J, DCAF10, ZFAND1, CEP70, ZBTB41, EXO1, VGLL3,
SNX4, MYSM1, OR5AM1P, TGFBR1, PDK3, PDE4D, SYDE2, RPL7P49, AP1AR, SMIM13, GAGE2A, GPSM2, RP11-108K3.5, ZNF680, DIS3, SSX6P, NPM1P40, CEP57L1, MYBL1, RPL41P1, PALS2, PLK2, UHMK1, EEF1AKMT2, ZBTB33,
RPL13AP5, NCK1, MAN1A2, FNBP1L, RTCA, SSX2B, FBXO28, RPL39P3, SSX2, APC, USP12, NRIP1, CENPU, PTH2R, RRAS2, ACBD5, PHACTR2, ZNF749, CFAP97, RAD54B, RP11-255E6.5, TEX15, HEMGN, TLCD4, GKAP1,
MND1, SFR1P1, ANKRD13C, BNIP2, TRMT13, GCNT1P3, WWC2, RPS20P4, FOXN2, PHIP, RPL31P59, PTP4A2, NUDT21, ELK4, KIF13A, ATP5F1AP10, GCFC2, RMND5A, LANCL1, MTND4P3, ARHGAP12, RSBN1, ECT2, OSBPL9, COX6CP17,
RP11-296O14.2, ZGRF1, ZC3H11A, WDR43, ROCK2, KITLG, ACSBG2, GALNTL6, PRKAA2, VRK2, LIN7C, PANK3, VCPIP1, KIF14, RP11-191L9.5, PIBF1, PTAR1, RHEBP1, SNX24, EIF2S3B, FAM217A, RLIM, EIF2AK2, SASS6, GFPT1,
SOHLH2, SMAD5, RP11-19N8.6, KIF5B, RP11-30H9.1, ARL5A, SMAD4, PTS, RP11-454L9.2, CTNNAL1, CXADRP3, AC005255.3, MTND4LP18, ATL2, RP11-108M11.3, ENAH, PNPT1, FSBP, MCM10, RPS27A, KB-1907C4.2, BIVM, COPB1, ZNF700, DBT,
DDHD2, PDZD8, CEP57, CYCSP55, TRUB1, TBL1XR1, OR1F12P, AC003989.3, TAF9B, MED13, TPR, WDR41, MTND6P25, PRKD3, MAGI3, CRYBG3, PRRG1, NLGN4X, TOR1AIP2, NMNAT1P5, MTRNR2L12, BMI1, LAMTOR5P1, RP11-78F17.3, AC069063.1,
CEP97, CTAGE15, SSX3, SPDYA, RBM27, FKTN, SERBP1, DPH5, IPO7, SRGAP2C, RLF, GMCL1, NPR3, ABCD3, RP11-471M2.4, HSPE1P25, NCAM2, FER, SNRNP48, FAR1, C4orf46, TTC33, GRPEL2, DCD, USP45,
QRSL1, SKIC3, CSNK1G3, TRAPPC11, CTD-2528L19.4, TIMM9P2, MALT1, PSIP1, ADNP2, AMD1, MIER1, PHF6, ZBTB11, PPM1H, ZBTB10, AGTPBP1, GLMN, RNF169, ZNF443, ARHGAP21, DPPA3, CDH10, VPS50, SUMO2P14, PRKAA1,
RP11-474D14.2, CDC7, NCOA3, ZNF678, RAC1P9, AFG1L, RPS29P22, FXR1, ARIH2P1, ARHGEF12, C1QL3, RNF217, CYCSP24, JTBP1, PPA2, IL6STP1, UCHL5, ZUP1, CIP2A, CDC42EP3P1, RP11-157L3.11, SAMD8, CHEK1, MTCO1P55, RP11-384B12.3
